Gene list: MP:0005362 abnormal Langerhans cell physiology
Species: Mus musculus
Database: Enrichr library MGI Mammalian Phenotype 2017
Set type: genes associated with a phenotype

Genes (13):
- Ahr (aryl-hydrocarbon receptor)
- Ccr2 (C-C motif chemokine receptor 2)
- Csf1 (colony stimulating factor 1 (macrophage))
- Csf1r (colony stimulating factor 1 receptor)
- Fscn1 (fascin actin-bundling protein 1)
- Ifng (interferon gamma)
- Il10 (interleukin 10)
- Il21r (interleukin 21 receptor)
- Mitf (melanogenesis associated transcription factor)
- Mmp9 (matrix metallopeptidase 9)
- Sirpa (signal-regulatory protein alpha)
- Tub (TUB bipartite transcription factor)
- Xpa (xeroderma pigmentosum, complementation group A)
